Set: MP:0008813 decreased common myeloid progenitor cell number
Species: Mus musculus
Database: Enrichr library MGI Mammalian Phenotype 2017
Set type: genes associated with a phenotype

Genes (29):
Ank1, Arid3a, Brca2, Ccr2, Cxcl12, Dkc1, Ercc1, Fancc, Gata2, Ifnb1, Ifng, Il6st, Kat6a, Kmt2a, Kmt2e, Lif, Meis1, Mpl, Msi2, Myb, Myc, Pclaf, Rapgef2, Rassf2, Rps27l,
Slc20a1, Sod1, Tle4, Trp53
